IGHMBP2 (Homo sapiens): relations recorded in curated interaction databases

IGHMBP2 interacts with ARID1A (BioGRID) [PMID 35390516]; ARRB1 (BioGRID) [PMID 33961781]; BRD7 (BioGRID) [PMID 30940648]; CGAS (BioGRID) [PMID 30471916]; DDRGK1 (BioGRID) [PMID 32807901]; DISC1 (IntAct) [PMID 31413325]; ESR1 (IntAct/BioGRID) [PMID 31527615]; ESR2 (BioGRID) [PMID 29509190]; FMR1 (IntAct) [PMID 32525608]; GRSF1 (IntAct/BioGRID) [PMID 28514442, 33961781]; HIF1AN (BioGRID) [PMID 26972000]; HNRNPU (IntAct/BioGRID) [PMID 26496610]; IFI16 (BioGRID) [PMID 31665637]; KRAS (BioGRID) [PMID 27684187]; LSM8 (BIND/IntAct/BioGRID/HPRD) [PMID 15231747]; MAPT (IntAct) [PMID 35063084]; NELFA (IntAct/BioGRID) [PMID 28514442, 33961781]; NELFCD (BioGRID) [PMID 33961781]; NELFE (IntAct/BioGRID) [PMID 26186194, 28514442, 33961781]; NLE1 (IntAct/BioGRID) [PMID 28514442, 33961781]; PSIP1 (IntAct/BioGRID) [PMID 30021884]; RPL5 (IntAct/BioGRID) [PMID 28514442, 33961781]; SASS6 (IntAct/BioGRID) [PMID 26496610]; SMC6 (IntAct/BioGRID) [PMID 26496610]; SURF6 (BioGRID) [PMID 33961781].
IGHMBP2 interacts with TAF1 (BIND) [PMID 12808131]; THAP12 (IntAct/BioGRID) [PMID 28514442, 33961781]; TIPARP (BioGRID) [PMID 35439318]; TRIM67 (BioGRID) [PMID 36215168]; TUBA8 (IntAct/BioGRID) [PMID 28514442, 33961781]; WDR12 (IntAct/BioGRID) [PMID 28514442]; WDR89 (IntAct/BioGRID) [PMID 28514442, 33961781].